# 3'-5' DNA helicase activity

Organism: Dictyostelium discoideum
Source: Gene Ontology annotations
Aspect: molecular function
Evidence codes: IBA biological aspect of ancestor; IEA electronic annotation; ISS sequence or structural similarity

Unwinding a DNA helix in the direction 5' to 3', driven by ATP hydrolysis.

Genes annotated directly (11):
- ascc3 (DEAD/DEAH box helicase): enables, IEA; ISS; IBA
- DDB_G0268288 (hypothetical protein): enables, IBA
- DDB_G0279107 (hypothetical protein): enables, IEA
- DDB_G0280913 (hypothetical protein): enables, IBA
- gins2 (GINS complex subunit 2): enables, ISS
- mcm2 (MCM family protein): contributes to, IBA
- mcm5 (MCM family protein): contributes to, IBA
- mcm8 (MCM family protein): enables, IEA
- mcm9 (MCM family protein): enables, IEA
- repB (transcription factor IIH subunit): enables, IEA; ISS; IBA
- rvb2 (AAA ATPase domain-containing protein): enables, ISS

Genes annotated directly: enables, IEA; IBA (4):
- DDB_G0274841 (hypothetical protein)
- wrn (ATP-dependent DNA helicase RecQ family protein)
- blm (ATP-dependent DNA helicase RecQ family protein)
- DDB_G0272384 (ATP-dependent DNA helicase RecQ family protein)

Further genes annotated to more specific terms (1):
mcm6

Identifier: GO:0043138
Synonyms: 3' to 5' DNA helicase activity; ATP-dependent 3' to 5' DNA helicase activity; ATP-dependent 3'-5' DNA helicase activity
Parent terms: is a DNA helicase activity
Child terms with annotated genes: single-stranded 3'-5' DNA helicase activity (1)
